Relations of Homo sapiens ERVK-10 in curated interaction databases, through Pathway Commons

ERVK-10 interacts with APOA1 (IntAct/BioGRID) [PMID 15174051].